# IMPA1

Organism: Homo sapiens
Source: miEAA, miRTarBase mature

microRNAs (18):
hsa-miR-4438, hsa-miR-192-5p, hsa-miR-6807-5p, hsa-miR-6889-3p, hsa-miR-1468-3p, hsa-miR-6504-3p, hsa-miR-548g-5p, hsa-miR-4252, hsa-miR-548aw, hsa-miR-548aj-5p, hsa-miR-365a-3p, hsa-miR-548f-5p, hsa-miR-27a-3p, hsa-miR-548x-5p, hsa-miR-7151-3p, hsa-miR-132-3p, hsa-miR-34a-5p, hsa-miR-215-5p
